Organism: Homo sapiens
Source: miEAA, GO Annotations indirect mature

microRNAs (4):
hsa-miR-1-3p, hsa-miR-125b-5p, hsa-miR-186-5p, hsa-miR-19b-1-5p

microRNA set: ventricular zone neuroblast division (GO:0021847)
